Term: glycogen storage disease II
Species: Homo sapiens
Database: DISEASES (Jensen lab), knowledge channel; confidence from 1 to 5
Description: A glycogen storage disease characterized by cardiomyopathy and muscular hypotonia are the cardinal features.
Identifier: DOID:2752
Synonyms: acid alpha-glucosidase deficiency; acid maltase deficiencies; acid maltase deficiency; acid maltase deficiency disease; Adult Glycogen Storage Disease Type II; alpha-1,4-glucosidase deficiencies
Parent terms: is a autosomal recessive disease; is a glycogen storage disease; is a Lysosomal Storage Diseases, Nervous System

Genes annotated directly (1):
- GAA (alpha glucosidase): confidence 5, MedlinePlus
